Organism: Schizosaccharomyces pombe
Source: Gene Ontology annotations
Aspect: biological process
Evidence codes: IBA biological aspect of ancestor; IMP mutant phenotype

Genes annotated directly (2):
- pep12 (SNARE Pep12): involved in, IMP PMID:21757403
- rav1 (RAVE complex subunit Rav1): involved in, IBA

GO term: early endosome to late endosome transport
The directed movement of substances, in membrane-bounded vesicles, from the early sorting endosomes to the late sorting endosomes.
Identifier: GO:0045022
Parent terms: is a vesicle-mediated transport between endosomal compartments
